Set: PMC3169508__F3
Species: Homo sapiens
Database: Harmonizome dataset PFOCR Pathway Figure Associations 2023
Description: Pathway interactions and detailed network visualization for the interactions with three apoptosis related pathways for the comparison between HF and LF diet at t = 0 (Pathway Figure Optical Character Recognition, )
Study: PMC3169508
Link: https://pfocr.wikipathways.org/figures/PMC3169508__F3.html
Set type: pathway

Genes (19):
AKT2, CASP7, CEP57, CHUK, FAS, GSK3B, IRAK1, JUP, KRAS, MAP3K1, MAPK14, MAPKAPK2, MAPRE1, NRAS, PAK2, PLK4, PRKCH, PRKCZ, TUBB
